microRNA set: SMAD5
Species: Homo sapiens
Database: miEAA, miRTarBase mature

microRNAs (81):
hsa-miR-4279 hsa-miR-548as-5p hsa-miR-548j-5p hsa-miR-6086 hsa-miR-135a-5p hsa-miR-145-5p hsa-miR-548ar-5p hsa-miR-19b-3p hsa-miR-548am-5p hsa-miR-548ae-5p hsa-miR-302a-5p hsa-miR-4296 hsa-miR-655-5p hsa-miR-548ad-5p hsa-miR-4477a hsa-miR-4252 hsa-miR-7856-5p hsa-miR-377-5p hsa-miR-6721-5p hsa-miR-548ab hsa-miR-1304-5p hsa-miR-548ap-5p hsa-miR-2052 hsa-miR-222-3p hsa-miR-20b-5p
hsa-miR-3659 hsa-miR-657 hsa-miR-559 hsa-miR-4742-3p hsa-miR-16-5p hsa-miR-548b-5p hsa-miR-106b-5p hsa-miR-548av-5p hsa-miR-4511 hsa-miR-329-5p hsa-miR-548bb-5p hsa-miR-548p hsa-miR-124-3p hsa-miR-3658 hsa-miR-6889-3p hsa-miR-34a-3p hsa-miR-548aq-5p hsa-miR-3692-3p hsa-miR-4265 hsa-miR-548h-5p hsa-miR-4736 hsa-miR-4668-3p hsa-miR-4322 hsa-miR-548l hsa-miR-675-3p
hsa-miR-548k hsa-miR-155-5p hsa-miR-27a-3p hsa-miR-548au-5p hsa-miR-548a-5p hsa-miR-8055 hsa-miR-5690 hsa-miR-548i hsa-miR-3133 hsa-miR-130a-3p hsa-miR-186-5p hsa-miR-548ak hsa-miR-19a-3p hsa-miR-548a-3p hsa-miR-548ay-5p hsa-miR-548w hsa-miR-877-3p hsa-miR-17-5p hsa-miR-548d-5p hsa-miR-8054 hsa-miR-93-5p hsa-miR-548y hsa-miR-519d-3p hsa-miR-299-3p hsa-miR-6881-3p
hsa-miR-548c-5p hsa-miR-135b-5p hsa-miR-548o-5p hsa-miR-20a-5p hsa-miR-4766-3p hsa-miR-23a-3p
